cotranslational protein targeting to membrane
Sus scrofa, Gene Ontology annotations

The targeting of proteins to a membrane that occurs during translation. The transport of most secretory proteins, particularly those with more than 100 amino acids, into the endoplasmic reticulum lumen occurs in this manner, as does the import of some proteins into mitochondria.

Identifier: GO:0006613
Synonyms: cotranslational membrane targeting; cotranslational protein membrane targeting; cotranslational protein-membrane targeting
Parent terms: is a protein targeting to membrane
Child terms with annotated genes: SRP-dependent cotranslational protein targeting to membrane (22)
Aspect: biological process
Evidence codes: IEA electronic annotation

Genes annotated directly (1):
- SEC61A1 (SEC61 translocon subunit alpha 1): involved in, IEA

Further genes annotated to more specific terms (21):
- Sus scrofa (pig) Metazoan signal recognition particle RNA (multiple genes)
- Sus scrofa (pig) Metazoan signal recognition particle RNA (ENSSSCG00000023774.3)
- SRP54 (signal recognition particle 54)
- SSR3 (signal sequence receptor subunit 3)
- TRAM1 (translocation associated membrane protein 1)
- SEC63 (SEC63 homolog, protein translocation regulator)
- TRAM2 (translocation associated membrane protein 2)
- TRAM1L1 (translocation associated membrane protein 1 like 1)
- SRP19 (signal recognition particle 19)
- Sus scrofa (pig) Metazoan signal recognition particle RNA (ENSSSCG00000024209.3)
- SEC61B (SEC61 translocon subunit beta)
- SRP68 (signal recognition particle 68)
- LOC102723301 (RNA, 7SL, cytoplasmic 1)
- Sus scrofa (pig) Metazoan signal recognition particle RNA (ENSSSCG00000026069.3)
- Sus scrofa (pig) Metazoan signal recognition particle RNA (ENSSSCG00000024387.2)
- SRP72 (signal recognition particle 72)
- SRP14 (signal recognition particle 14)
- SRPRA (SRP receptor subunit alpha)
- Sus scrofa (pig) Metazoan signal recognition particle RNA (ENSSSCG00000033205.2)
- SRP9 (signal recognition particle 9)
- SEC61G (SEC61 translocon subunit gamma)
